# Lung_Chitale09_25genes_EGFR

Organism: Homo sapiens
Source: GeneSigDB
Tissue: Lung
Study organism: Human
Platform: affy_U133A
Source paper: PMID 19525976, Table1a1

Table 1a. EGFR expression profiles Top 25 genes shown; complete lists provided in Supplementary Table 5 [2]Note: for genes that were represented on these lists of the top 25 genes by more than one Affymetrix probe set (indicated by *)  only the top scoring probe set is shown; SWS  stratified Wilcoxon statistic with the sign of the statistic indicating either over- or underexpression; two-sided P-values calculated from a normal distribution; PAC886K2 indicates genomic clone containing EST corresponding to Affymetrix probe set 213685_at.

Genes (22):
- ADCY9 (adenylate cyclase 9)
- DUSP4 (dual specificity phosphatase 4)
- EGFR (epidermal growth factor receptor)
- GALNT10 (polypeptide N-acetylgalactosaminyltransferase 10)
- GTF2E2 (general transcription factor IIE subunit 2)
- HIP1 (huntingtin interacting protein 1)
- HLA-DMA (major histocompatibility complex, class II, DM alpha)
- KAT8 (lysine acetyltransferase 8)
- KIAA0319L (KIAA0319 like)
- KYNU (kynureninase)
- LRRC31 (leucine rich repeat containing 31)
- LRRC47 (leucine rich repeat containing 47)
- MRTFB (myocardin related transcription factor B)
- PRDM4 (PR/SET domain 4)
- RAD51B (RAD51 paralog B)
- RFK (riboflavin kinase)
- RHCE (Rh blood group CcEe antigens)
- RNF40 (ring finger protein 40)
- RUSF1 (RUS family member 1)
- SLC52A1 (solute carrier family 52 member 1)
- TNFRSF10B (TNF receptor superfamily member 10b)
- TXNRD1 (thioredoxin reductase 1)
